Compounds and their targets, Probes & Drugs
Organism: Homo sapiens
Each line gives the genes, then the name.

BIRC5 (cellular pActivity 6.36) -> PD144550
BIRC5 (cellular pActivity 6.58) -> PD144547
BIRC5 (cellular pActivity 6.66) -> PD144541
BIRC5 (cellular pActivity 6.7) -> PD144548
BIRC5 (cellular pActivity 7.0) -> PD144543
BIRC5 (cellular pActivity 7.07) -> PD144552
BIRC5 (cellular pActivity 7.12) -> PD144549
BIRC5 (cellular pActivity 7.19) -> PD144545
BIRC5 (cellular pActivity 7.22) -> PD144544
BIRC5 (cellular pActivity 7.32) -> PD144551
BIRC5 (inhibitor; biochemical pActivity 4.6) -> compound III [PMID: 24080463]
BIRC7 (biochemical pActivity 4.0); XIAP (biochemical pActivity 4.46) -> PD147800
BIRC7 (biochemical pActivity 4.17); XIAP (biochemical pActivity 4.72) -> PD146408
BIRC7 (biochemical pActivity 4.28); XIAP (biochemical pActivity 4.44) -> PD147266
BIRC7 (biochemical pActivity 4.35); XIAP (biochemical pActivity 4.12) -> PD147253
BIRC7 (biochemical pActivity 4.36); XIAP (biochemical pActivity 4.35) -> PD147272
BIRC7 (biochemical pActivity 4.4) -> PD147069
BIRC7 (biochemical pActivity 4.44); XIAP (biochemical pActivity 4.39) -> PD146829
BIRC7 (covalent) -> PD224955
BIRC7 (covalent; biochemical pActivity 6.06); BIRC2 (biochemical pActivity 6.13) -> PD224951
BIUH (inhibitor; covalent) -> PD194241
BKDA2 (inhibitor; covalent) -> PD194182
BLA (biochemical pActivity 6.24); BLAOXA-33 (biochemical pActivity 5.25); AMPC (biochemical pActivity 5.92) -> PD096116
BLA (biochemical pActivity 7.4); BLACTX-M-9A (inhibitor; covalent) -> PD195560
BLA (biochemical pActivity 7.76); AMPC (biochemical pActivity 5.74); ALKBH5 (biochemical pActivity 5.0) -> TAZOBACTAM
BLA (cellular pActivity 5.05) -> CEFOTAXIME BATSI
BLA (cellular pActivity 5.66) -> CEFTAZIDIME BATSI
BLA (covalent) -> Moxalactam 
BLA (inhibitor; covalent) -> PD005161
BLA (inhibitor; covalent) -> PD007820
BLA (inhibitor; covalent) -> PD038610
BLA (inhibitor; covalent) -> BLI-489
BLA (inhibitor; covalent) -> PD193103
BLA (inhibitor; covalent) -> PD193185
BLA (inhibitor; covalent) -> PD193779
BLA (inhibitor; covalent) -> PD193782
BLA (inhibitor; covalent) -> PD193954
BLA (inhibitor; covalent) -> PD194743
BLA (inhibitor; covalent) -> CEFOPERAZONE BATSI
BLA (inhibitor; covalent) -> PD195389
